Organism: Mus musculus
Source: Gene Ontology annotations
Aspect: biological process
Evidence codes: IEA electronic annotation; IMP mutant phenotype; ISO sequence orthology

Genes annotated directly (3):
- Mavs (mitochondrial antiviral signaling protein): involved in, IMP PMID:20451243; IEA; ISO
- Pjvk (pejvakin): involved in, IMP PMID:26544938; IMP PMID:30936319
- Dnm1l (dynamin 1-like): involved in, IMP PMID:20585624

GO term: regulation of peroxisome organization
Any process that modulates the frequency, rate or extent of peroxisome organization.
Identifier: GO:1900063
Synonyms: regulation of peroxisome organisation
Parent terms: is a regulation of organelle organization
Regulates: regulates peroxisome organization
